Organism: Homo sapiens
Source: miEAA, miRWalk GO mature

microRNAs (213):
hsa-miR-505-3p, hsa-miR-1260b, hsa-miR-590-3p, hsa-miR-33a-5p, hsa-miR-130b-5p, hsa-miR-101-3p, hsa-miR-16-5p, hsa-miR-500a-3p, hsa-miR-30e-5p, hsa-miR-25-3p, hsa-miR-2110, hsa-miR-93-5p, hsa-miR-1295a, hsa-miR-29c-3p, hsa-miR-29a-3p, hsa-miR-331-3p, hsa-miR-498-5p, hsa-miR-376a-5p, hsa-miR-877-3p, hsa-miR-148a-3p, hsa-miR-195-5p, hsa-miR-24-3p, hsa-miR-222-3p, hsa-miR-1226-3p, hsa-miR-615-3p,
hsa-miR-664a-3p, hsa-miR-145-5p, hsa-miR-501-5p, hsa-miR-151a-3p, hsa-miR-373-3p, hsa-miR-125a-3p, hsa-miR-106b-5p, hsa-miR-146a-5p, hsa-miR-125a-5p, hsa-miR-193b-3p, hsa-miR-92b-3p, hsa-miR-942-5p, hsa-miR-142-3p, hsa-miR-1303, hsa-miR-320a-3p, hsa-miR-132-3p, hsa-miR-324-5p, hsa-let-7f-1-3p, hsa-let-7f-5p, hsa-miR-1260a, hsa-miR-18a-5p, hsa-miR-18a-3p, hsa-miR-30d-5p, hsa-miR-1296-5p, hsa-miR-30b-3p,
hsa-miR-21-5p, hsa-miR-30b-5p, hsa-miR-26b-5p, hsa-miR-103a-3p, hsa-miR-34c-5p, hsa-miR-29b-3p, hsa-miR-181c-5p, hsa-miR-375-3p, hsa-miR-183-5p, hsa-miR-501-3p, hsa-miR-628-5p, hsa-miR-215-5p, hsa-miR-186-5p, hsa-let-7c-5p, hsa-miR-542-5p, hsa-miR-342-5p, hsa-miR-23b-3p, hsa-miR-296-3p, hsa-miR-421, hsa-miR-769-3p, hsa-miR-107, hsa-miR-211-5p, hsa-miR-361-5p, hsa-miR-33b-5p, hsa-miR-548a-3p,
hsa-miR-185-5p, hsa-miR-671-3p, hsa-miR-362-5p, hsa-miR-20b-5p, hsa-miR-126-3p, hsa-miR-141-3p, hsa-miR-133b, hsa-miR-93-3p, hsa-miR-519c-3p, hsa-miR-15a-5p, hsa-let-7e-5p, hsa-miR-760, hsa-miR-519a-3p, hsa-miR-196a-5p, hsa-miR-1913, hsa-miR-940, hsa-miR-425-3p, hsa-miR-324-3p, hsa-miR-122-5p, hsa-miR-10b-5p, hsa-miR-151a-5p, hsa-miR-423-3p, hsa-miR-181a-5p, hsa-miR-1-3p, hsa-miR-9-5p,
hsa-miR-23a-3p, hsa-miR-374b-5p, hsa-miR-598-3p, hsa-miR-484, hsa-miR-769-5p, hsa-miR-1268a, hsa-miR-342-3p, hsa-miR-744-5p, hsa-miR-346, hsa-miR-423-5p, hsa-miR-100-5p, hsa-miR-941, hsa-miR-455-3p, hsa-miR-339-5p, hsa-miR-19b-3p, hsa-miR-30c-5p, hsa-miR-320b, hsa-miR-378a-3p, hsa-miR-505-5p, hsa-miR-320c, hsa-miR-652-3p, hsa-miR-23b-5p, hsa-let-7g, hsa-miR-196b-5p, hsa-miR-22-5p,
hsa-miR-218-5p, hsa-miR-20a-3p, hsa-miR-1249-3p, hsa-miR-155-5p, hsa-miR-128-3p, hsa-miR-26a-5p, hsa-miR-15b-5p, hsa-miR-340-5p, hsa-miR-204-5p, hsa-miR-1224-3p, hsa-let-7d-5p, hsa-miR-1301-3p, hsa-let-7g-5p, hsa-miR-10a-3p, hsa-miR-335-5p, hsa-miR-532-3p, hsa-miR-30a-5p, hsa-let-7b-5p, hsa-miR-877-5p, hsa-miR-3943, hsa-miR-671-5p, hsa-miR-361-3p, hsa-miR-96-5p, hsa-miR-192-5p, hsa-miR-331-5p,
hsa-miR-31-5p, hsa-miR-1229-3p, hsa-miR-320d, hsa-miR-181d-5p, hsa-miR-17-5p, hsa-miR-20a-5p, hsa-miR-328-3p, hsa-miR-1914-5p, hsa-miR-34a-5p, hsa-miR-193a-3p, hsa-miR-124-3p, hsa-miR-221-3p, hsa-miR-34b-5p, hsa-miR-503-5p, hsa-miR-18b-5p, hsa-miR-504-5p, hsa-miR-98-5p, hsa-miR-30c-2-3p, hsa-miR-425-5p, hsa-miR-125b-5p, hsa-miR-106a-5p, hsa-miR-17-3p, hsa-miR-99b-5p, hsa-miR-22-3p, hsa-miR-210-3p,
hsa-miR-4326, hsa-miR-424-5p, hsa-miR-149-5p, hsa-miR-7-5p, hsa-miR-511-5p, hsa-miR-1297, hsa-miR-92a-3p, hsa-miR-3200-3p, hsa-miR-191-5p, hsa-miR-182-5p, hsa-miR-194-5p, hsa-miR-27a-3p, hsa-miR-181b-5p, hsa-miR-32-5p, hsa-miR-1180-3p, hsa-miR-130b-3p, hsa-miR-1236-3p, hsa-miR-376a-3p, hsa-miR-519b-3p, hsa-miR-10a-5p, hsa-miR-197-3p, hsa-miR-1307-3p, hsa-miR-106b-3p, hsa-mir-31, hsa-miR-874-3p,
hsa-miR-378a-5p, hsa-miR-148b-3p, hsa-miR-326, hsa-let-7a-5p, hsa-miR-766-3p, hsa-miR-27b-3p, hsa-miR-186-3p, hsa-miR-1276, hsa-miR-200a-3p, hsa-miR-99a-5p, hsa-miR-200b-3p, hsa-miR-935, hsa-miR-152-3p

microRNA set: GO0000166 nucleotide binding
